Organism: Homo sapiens
Source: ENCORI (starBase), predicted sites supported by Argonaute CLIP-seq

Targets (401):
ABI2, AC010132.3, AC091167.2, AC124312.1, ACBD3, ACSL4, ACTR2, ACVR2A, ACVR2B, ADAMTS4, ADAMTS6, AGO1, AMMECR1, ANAPC16, ANKFY1, ANKH, ANKRD13C, APC, APLP2, AR, ARCN1, ARF1, ARFGEF2, ARFIP1, ARL5A,
ARL5B, ARPC2, ARRDC4, ASAP2, ASB1, ASH1L, ATF7IP, ATOSA, ATP1B1, BBX, BCL2, BCL7A, BEND7, BLOC1S6, BMPR2, BPTF, BRI3BP, BRWD3, CACNB4, CALCRL, CALM2, CAPRIN2, CAPZA1, CAVIN3, CBLL1,
CBX1, CBX8, CCDC117, CCDC47, CD9, CDCP1, CDH13, CDK6, CDR2, CDV3, CHD2, CHMP4B, CLASP2, CLDN12, CLEC14A, CLIC4, CLIP1, CLOCK, CLTC, COA4, COG5, CPEB2, CREB3L2, CRK, CSE1L,
CTBP2, CTC1, CWF19L1, CYFIP1, DAP, DDHD2, DHX33, DMAC1, DNAJB4, DST, DYRK1A, E2F7, EDEM3, EFNB2, EHBP1, EIF1AX, EIF2S3, ELAVL1, ELAVL2, ELMOD2, ENC1, EPC2, EPN2, ERC1, ETNK1,
EVC2, F11R, FAM168B, FAXC, FBN1, FBXO3, FCRLA, FERMT2, FGD4, FITM2, FKTN, FLT1, FNBP1L, FNDC3A, FSTL1, FYN, GAPVD1, GFOD1, GFPT1, GLUD1, GLYR1, GNAI1, GNPNAT1, GPR63, GPRC5B,
GPRIN3, GSPT1, GTF3C4, GTPBP10, HELZ, HIGD2A, HIP1, HMGXB4, HNRNPA0, HOXC8, HS3ST1, HUWE1, HYCC1, IGFBP5, IL1R1, INHBB, IRF2BP2, IRS1, IRS4, ITGAV, JARID2, KCNMA1, KCTD12, KCTD20, KDM5A,
KDM5B, KHDC4, KIAA1671, KLHL6, KMT2C, KPNA4, KPNA6, KPNB1, KRR1, LARS1, LATS1, LBR, LMTK2, LONP2, LOX, LPP, LRRC14, LRRC58, LTN1, MACROH2A1, MAP1B, MAP3K20, MAP3K5, MAP4, MAT2A,
MBNL1, MBNL3, MDM4, MECOM, MED1, MED14, MEF2C, MEX3C, MGLL, MICU3, MKI67, MOB4, MRI1, MRPL30, MRPS25, MTURN, MYCT1, MYLK, MYO5A, MYO6, MYZAP, NAA20, NANOS1, NAPEPLD, NAV3,
NCK1, NDUFA5, NEURL1B, NFAT5, NFIA, NFIB, NFKBIA, NGRN, NHLRC2, NOL4L, NPTN, NR3C1, NR3C2, NRAS, NRP1, NUDT4, NUFIP2, NUP43, OGT, ONECUT2, OTUD4, PACSIN2, PALM2AKAP2, PAPOLG, PARG,
PDCD6IP, PDPN, PDS5A, PEAK1, PHACTR2, PI15, PIK3C2A, PLCL1, PNISR, POLD3, POLH, POU2F1, PPP1CB, PPTC7, PRDM2, PRELID3B, PRLR, PROX1, PSD3, PSMA2, PTGFRN, PTPN22, PTPRT, PUM1, PURB,
RAB14, RAB18, RAB8B, RAI14, RANBP9, RAPH1, RBAK, RBM7, RCOR1, REV3L, RGS5, RHNO1, RIPK2, RNF152, RNF185, RPGR, RPLP0, RPP25, RPS16, RPS6KA3, RRAGD, RREB1, RRN3, SAMD4A, SDC2,
SEC22C, SEC23IP, SEC62, SEC63, SELENOI, SELENOT, SEMA5A, SEMA6A, SEPHS1, SEPTIN10, SESN3, SF3B1, SFT2D2, SH3BGRL2, SLC1A1, SLC1A2, SLC30A6, SLC6A6, SLC7A11, SLC7A6, SLC7A8, SLC8A1, SLCO4C1, SMARCA1, SOCS4,
SOX5, SP1, SP2, SPPL3, SPTBN1, SPTY2D1, SREK1, SRGAP1, SSH2, SSR2, STEAP2, SULF2, SUZ12, SYDE1, SYNCRIP, SYT4, SYTL5, TALDO1, TANC2, TAOK1, TBC1D4, TBL1XR1, TENT4B, TENT5A, TFAP2A,
TFCP2, TGFB2, TGFBR1, TGFBR3, THUMPD1, TLL1, TM9SF3, TMCC1, TMEM106B, TMEM130, TMEM161B, TMEM267, TMEM65, TMX4, TNFRSF8, TNPO2, TNRC6A, TOR1B, TP53BP2, TPM2, TRAPPC3, TSC22D2, TTBK2, TTC17, TTC3,
UBE2A, UFSP2, UGT8, UHMK1, URI1, USP13, USP38, USP9X, UTRN, VCAN, VIM, VPS26C, VPS54, WAC, WDFY3, WDR6, WDR72, WDR77, WIZ, WNT5A, XKR4, YWHAZ, ZBTB44, ZC3H6, ZDHHC20,
ZDHHC21, ZDHHC5, ZEB1, ZFHX3, ZFP36L1, ZFP62, ZKSCAN1, ZNF107, ZNF124, ZNF180, ZNF24, ZNF254, ZNF257, ZNF268, ZNF320, ZNF430, ZNF451, ZNF462, ZNF551, ZNF571, ZNF641, ZNF655, ZNF697, ZNF91, ZSCAN25,
ZYG11B

microRNA: hsa-miR-3167
